Axis axis: curated Gene Ontology annotations
Source: UniProt-GOA
Evidence codes: ISS sequence or structural similarity

mitochondrial inner membrane (cellular component, GO:0005743)
- MT-CYB (Cytochrome b): located in, ISS
